Organism: Bos taurus
Source: Gene Ontology annotations
Aspect: biological process
Evidence codes: IEA electronic annotation

Genes annotated directly (2):
- BMPR2 (bone morphogenetic protein receptor type 2): involved in, IEA
- TNFRSF1A (TNF receptor superfamily member 1A): involved in, IEA

Further genes annotated to more specific terms (12):
ADAMTS19 ADAMTS5 BMP4 GJA5 HEYL JAG1 NOTCH1 NOTCH2 ROBO2 SMAD2 STRA6 TBX20

GO term: pulmonary valve development
The progression of the pulmonary valve over time, from its formation to the mature structure.
Identifier: GO:0003177
Parent terms: is a semi-lunar valve development
Child terms with annotated genes: pulmonary valve morphogenesis (12)
